Organism: Danio rerio
Source: Gene Ontology annotations
Aspect: biological process
Evidence codes: IBA biological aspect of ancestor; ISS sequence or structural similarity

Genes annotated directly (4):
- cul2 (cullin 2): involved in, IBA
- dcaf12 (DDB1 and CUL4 associated factor 12): involved in, ISS
- fem1a (fem-1 homolog a): involved in, ISS
- fem1c (fem-1 homolog c): involved in, ISS

GO term: ubiquitin-dependent protein catabolic process via the C-end degron rule pathway
The chemical reactions and pathways resulting in the breakdown of a protein or peptide covalently tagged with ubiquitin, via the DesCEND (destruction via C-end degron) pathway. In the DesCEND pathway, C-terminal residues (C-end degrons) in substrates are recognized by Cul2-RING and Cul4-RING E3 ligases, whereupon the substrates are linked to ubiquitin and then delivered to the proteasome for degradation. C-end degrons can be present in full-length proteins, truncated proteins or proteolytically cleaved forms.
Identifier: GO:0140627
Synonyms: DesCEND
Parent terms: is a proteasome-mediated ubiquitin-dependent protein catabolic process
